Organism: Homo sapiens
Source: GenCC gene-disease validity submissions

Genes (1):
- MBTPS2 (membrane bound transcription factor peptidase, site 2): limited (x-linked, Ambry Genetics)

Disease: keratosis follicularis spinulosa decalvans, X-linked
Identifier: MONDO:0010637
